# Membrane-bound methyltransferase family

Organism: Homo sapiens
Source: HGNC gene groups

Members (3):
- PEMT (phosphatidylethanolamine N-methyltransferase)
- NRM (nurim)
- ICMT (isoprenylcysteine carboxyl methyltransferase)

Identifier: HGNC group 3353
Parent terms: subgroup of Methyltransferase families grouped by structure
